positive regulation of epidermal growth factor-activated receptor activity
Homo sapiens, miEAA, miRPathDB GO Biological process mature

microRNAs (1):
- hsa-miR-152-3p
